Organism: Caenorhabditis elegans
Source: Alliance of Genome Resources curated wild-type expression

Genes expressed here (4):
- dpy-11 (Thioredoxin-related transmembrane protein 1): (Nematoda Life Stage, in situ reporter) PMID:11874914
- mab-20 (Semaphorin-2A): (Nematoda Life Stage, in situ reporter) PMID:10648234
- eff-1 (Protein kinase domain-containing protein): (Nematoda Life Stage, in situ reporter) PMID:11879640
- plx-1 (Sema domain-containing protein): (Nematoda Life Stage, in situ reporter) PMID:11959816; (Nematoda Life Stage, in situ reporter) PMID:15073148

Further genes annotated to more specific terms (1):
- lin-29 (C2H2-type domain-containing protein;Zinc finger transcription factor lin-29)

Structure: R4_hyp
Male sensory ray 4 hypodermal cell, fuses with other ray hypodermal cells to form the tail seam
Identifier: WBbt:0004794
Parent terms: is a set precursor
Child terms with annotated genes: R4L_hyp (1); R4R_hyp (1)
